Organism: Homo sapiens
Source: Harmonizome dataset HMDB Metabolites of Enzymes
Set type: metabolite
Association: protein-metabolite associations by manual literature curation
Measurement: association by literature curation

Genes (34):
APOA1, APOA4, APOA5, APOB, APOC3, APOE, CD36, CEL, CES1, CETP, CPT1A, CPT1B, CPT2, DGAT1, DGAT2, LIPA, LIPC, LIPE, LIPF, LIPG, LPL, MGLL, MOGAT1, MOGAT2, MOGAT3,
MTTP, P4HB, PLB1, PNLIP, PNLIPRP1, PNLIPRP2, PNPLA3, PNPLA4, SLC27A1

Gene set: TG(22:0/18:4(6Z,9Z,12Z,15Z)/22:6(4Z,7Z,10Z,13Z,16Z,19Z))
Link: http://www.hmdb.ca/metabolites/HMDB46879
